Gene list: cortical dynamics defective early emb WBPhenotype:0001044
Species: Caenorhabditis elegans
Database: WormEnrichr library Phenotypes WormBase 2018
Set type: genes associated with a phenotype

Genes (31):
cyk-1, phac-1, ntl-3, rho-1, gck-1, let-502, ash-2, T04A8.7, pyk-1, unc-45, arx-4, arx-3, gex-2, ani-1, rga-4, pph-6, gsy-1, gars-1, rga-3, arx-2, btb-13, cul-3, attf-3, cye-1, cyp-31A2,
arx-1, ife-3, F56A11.6, rfl-1, dpm-1, ect-2
